# polysaccharide metabolic process

Organism: Candida tropicalis MYA-3404
Source: Gene Ontology annotations
Aspect: biological process
Evidence codes: IEA electronic annotation

The chemical reactions and pathways involving a polysaccharide, a polymer of many (typically more than 10) monosaccharide residues linked glycosidically.

Genes annotated directly (1):
- SGA1 (glucan 1,4-alpha-glucosidase): acts upstream of or within, IEA

Further genes annotated to more specific terms (43):
BIG1, BMT3, BMT4, CAG1, CTRG_01208, CTRG_01210, CTRG_03754, CTRG_04127, CTRG_04414, CTRG_04661, CTRG_04668, CTRG_05630, CWH41, ENG1, GCD1, GDB1, GLC3, GPA2, GPH1, GSL1, GSL2, GSY1, HOS1, KRE1, KRE5,
KRE6, KRE9, MNN10, MNN2, MNN21, MNN22, MNN23, MNN24, MNN26, MNN4-4, MNS1, RHO1, ROT2, SMI1, TPK1, TPK2, UGP1, XOG1

Identifier: GO:0005976
Synonyms: polysaccharide metabolism
Parent terms: is a carbohydrate metabolic process; is a macromolecule metabolic process
Child terms with annotated genes: polysaccharide biosynthetic process (35); polysaccharide catabolic process (2); cell wall polysaccharide metabolic process (29); glucan metabolic process (22)
